# P8.p hermaphrodite

Organism: Caenorhabditis briggsae
Source: WormBase anatomy annotations

Genes expressed here (1):
- Cbr-catp-1 (Protein CBR-CATP-1): WBPaper00029059

Identifier: WBbt:0008133
Parent terms: is a P8.p; is a vulval precursor cell
